# ubiquitin-specific protease binding

Organism: Homo sapiens
Source: Harmonizome dataset GO Molecular Function Annotations 2023
Set type: molecular function
Association: gene-molecular function associations from curated gene annotations
Measurement: association by literature curation

Interacting selectively and non-covalently with a ubiquitin-specific protease. (Gene Ontology, GO_1990381)

Genes (21):
SUMO1, RHBDD2, CLTC, DERL2, SELENOS, SYVN1, DERL1, PARK7, NHERF4, AMFR, MARCHF6, BAG6, PRKN, VCP, LCOR, SPATA2, RAD23A, SART3, PTEN, DERL3, CHMP3

Link: http://amigo.geneontology.org/amigo/term/GO:1990381
